UC-K12-8 iModulon
Escherichia coli K-12 MG1655, iModulonDB, dataset modulome

Function: Unknown
Category: Unknown
Method: independent component analysis of an RNA expression compendium
Expression variance explained: 0.14%

Member genes:
- ydjX (b1750): DedA family protein YdjX [Function unknown]
- ydjY (b1751): 4Fe-4S ferredoxin-type domain-containing protein YdjY
- ydjZ (b1752): DedA family protein YdjZ [Function unknown]
- ynjA (b1753): AhpD-like domain-containing protein YnjA [Function unknown]
- ynjB (b1754): putative ABC transporter periplasmic binding protein YnjB [Function unknown]
- ynjE (b1757): molybdopterin synthase sulfurtransferase [Cell wall/membrane/envelope biogenesis]
- yedE (b1929): putative selenium transporter YedE [Function unknown]
- yedF (b1930): putative sulfurtransferase YedF [Post-translational modification, protein turnover,and chaperones]
- ygiS (b3020): putative deoxycholate binding periplasmic protein [Amino acid transport and metabolism]
- yjiL (b4334): putative ATPase, activator of (R)-hydroxyglutaryl-CoA dehdratase [Lipid transport and metabolism]
- yjiM (b4335): putative dehydratase subunit [Amino acid transport and metabolism]
- ytiA (b4715): uncharacterized protein YtiA [Function unknown]
